microRNA set: cyclin-dependent protein serine/threonine kinase activator activity (GO:0061575)
Species: Rattus norvegicus
Database: miEAA, GO Annotations indirect mature

microRNAs (6):
- rno-miR-16-5p
- rno-miR-26b-5p
- rno-miR-29a-3p
- rno-miR-322-5p
- rno-miR-34a-5p
- rno-miR-98-5p
